Organism: Homo sapiens
Source: Harmonizome dataset Pathway Commons Protein-Protein Interactions
Set type: interacting protein
Association: protein-protein associations from low-throughput or high-throughput protein-protein interaction data
Measurement: association by data aggregation

Genes (13):
ARR3, ARRB1, ARRB2, CALM1, CLTC, GORAB, GTPBP3, JAK2, PTK2, RGS4, SPATA24, TYK2, UBC

Gene list: PTAFR
platelet-activating factor receptor. This gene encodes a seven-transmembrane G-protein-coupled receptor for platelet-activating factor (PAF) that localizes to lipid rafts and/or caveolae in the cell membrane. PAF (1-0-alkyl-2-acetyl-sn-glycero-3-phosphorylcholine) is a phospholipid that plays a significant role in oncogenic transformation, tumor growth, angiogenesis, metastasis, and pro-inflammatory processes. Binding of PAF to the PAF-receptor (PAFR) stimulates numerous signal transduction pathways including phospholipase C, D, A2, mitogen-activated protein kinases (MAPKs), and the phosphatidylinositol-calcium second messenger system. Following PAFR activation, cells become rapidly desensitized and this refractory state is dependent on PAFR phosphorylation, internalization, and down-regulation. Alternative splicing results in multiple transcript variants. [provided by RefSeq, Aug 2011] (NCBI Entrez Gene Database, 5724)
Link: http://www.ncbi.nlm.nih.gov/gene/5724
